Organism: Homo sapiens
Source: Harmonizome dataset LOCATE Curated Protein Localization Annotations
Set type: cellular component
Association: protein-cellular component associations from low-throughput or high-throughput protein localization assays
Measurement: association by data aggregation

Genes (1109):
TIMP3 COL5A3 SFRP4 LBP MFAP5 ADGRB2 RNASE11 SPINK4 PLIN2 VNN3P COL19A1 IL19 ICAM1 LPA COL2A1 C5 TJP1 TGFB3 SETBP1 CTF1 ADAMTS7 ANXA5 COL4A1 SMOC1 MUC16
HDGF IAPP HTN1 ANKRD27 OTOG IL25 PRSS27 SERPINA5 TNFRSF9 VEGFB PZP CSF3 COL4A2 MMP9 DEFB104A CHRNA5 CKM ENTPD1 WNT9A COMP MSMB FGF5 PRELP ITGBL1 ISG15
RS1 PSPN CSF3R FSTL3 B4GALNT3 ADAMTS5 APOE PTN MT3 ACE BMP1 ADAMTSL1 WNT1 INSL3 SEMG1 MYH11 PROS1 QPCT FETUB GAST CILP IMPG1 CXCL2 DCN TNFRSF8
AOC1 DEFB123 REG3G DEFB109B AGRN IFNAR2 F7 PTH ELANE LAMC1 SAA1 COL8A1 FGFR2 TFF3 IL10 IL32 GBP1 FDFT1 OGN IL1A F13B CCL26 GHRH MMP20 IGFBPL1
IFNA1 ADAMTS1 ESM1 IL7R FGF17 CDH13 MMP13 NBN ANGPT2 IL36B MDH2 APOL2 TNF STC2 PPY IL11 NPTX1 GAPDH IDE KLK14 COMMD1 CD5L PKN2 RGS7 IL2
CRISPLD1 AGL ASPN IGSF1 SEMG2 COL4A5 GNLY PON1 LRPAP1 TANC1 TGFBI MSH5 LOXL1 SPINK5 ADAMTSL5 SCT FBN3 MMP12 CXCL12 LGALS9 EPPIN RGMB GP2 CDH1 CARTPT
ADAMTS18 ERBB2 CLEC11A PLIN3 IL18BP PLB1 TCN2 IGFBP5 GKN1 CELA3A GDF10 MFAP2 PON3 VEGFC SPP2 BMPER AMBN DMP1 CRH SULF2 LTBP3 ATP5F1B PROZ PLTP DEFB103B
ADAMTS20 RELN OXT ICAM3 ATP5ME DSCAM SMARCA2 HSPA4 CER1 CCL28 FGF10 CSN3 PTPRF PI15 PDGFA ASGR2 IFNL3 CRYM IL15 TIMP4 EREG MYO15A FAM3B PLIN5 CSHL1
HGFAC FGF22 GSN CFD F10 GNRH1 ADGRE5 IL4 MMEL1 MGP DSG1 SHBG COL6A2 ITIH4 F11 LIPH FCGBP DEFB105A HBB LOXL2 HABP2 DNAH5 TGFA THBS2 KLK8
PDAP1 WASL FREM2 CEL LTF FGF23 CSN1S1 IL22RA2 CA6 LAMA2 HMCN1 HS3ST1 SERPINA10 LAMP2 MGAT5 IL3 ADAMTS10 KLK15 THPO CD14 COL16A1 PLCB2 EHD4 FN1 BCAN
GDF6 REG1A RNASE6 TNR VPREB1 IL12B VMO1 EPDR1 SERPINC1 PKM BMP7 FGF7 ALDH1A2 PRCC F12 KLK7 FAH CST6 IBSP APOH LY86 COL3A1 BRCA2 CPM CXCL6
PLA2G1B INSL4 AMELX C7 EBI3 NPPB PCCA NXPH1 GGT1 CPB2 MMP28 IL1RN VCAM1 TPSB2 IL5RA FGG ADAMTS14 TG FGF4 EFEMP1 FGFR4 NRP1 NID2 SERPINB3 UCN
PRR4 LEAP2 CTSB ATP2A1 F9 CCL1 SCUBE2 OSM PRH1 AMELY PTHLH ACAN IL12A AVP LALBA MATN4 DEFB106A MMP7 TFIP11 AZGP1 COL26A1 SST CD86 F2 C2
BDNF AZU1 CSF1 CD8A CGB7 IGF2 BMP2 SPARCL1 ARTN CLC R3HDML F8 VTN THBD ST3GAL4 CCN2 CSE1L C3 BTC RLN2 FRAS1 PARK7 COL9A3 APOM OIT3
LPL PCSK1 PRSS8 GPLD1 HDLBP CSH2 BRIX1 TCN1 ACHE OSTN HS3ST4 SLC5A1 FST ST8SIA2 ENPP2 PPP1R17 KLKB1 FLT3LG ADAMTS13 ADAMTS16 CHRNB4 KISS1 HYAL2 MASP1 IL24
SERPINA1 SERPIND1 CALCA CSTA IGFBP7 GDF9 CORT NMB SERPINA4 PAM ECM1 TPSAB1 REN DEFB125 COLQ BGLAP FAM20B COL5A2 TSLP LECT2 YARS1 TNFSF12-TNFSF13 MMP15 IGFBP3 SERPING1
CHI3L1 MMP3 GHRL FMOD SPINT2 SERPINB5 MFGE8 HOMER2 TAFA1 PRNP LAMA4 THOP1 MMP23B SERPINA13P DNAH17 DKK4 ATP7A PLA2G3 DBI TPSG1 PSG5 SPINK1 KDSR RNASET2 MANBA
TNN C4B PI3 CST5 OMD AGER EDDM3A MUC4 CCL11 NTN4 CLCF1 BMP5 TGFB2 CD163 EPHA7 SMOC2 FBLN1 AREG SERPINF1 ENO3 S100A7 FAM3A VDAC2 LAMA3 MUC7
PPIB ECM2 TIMP1 ADM2 IHH IL6ST MMP17 SERPINB12 SERPINF2 COL11A1 THBS1 RNASE7 C8B PRAP1 QDPR CXCL5 SHH PCSK9 GAS6 CYTL1 AGT FGFR3 CTSS GUSB PLA2G10
AGR3 FGL1 FBLN5 TMPRSS13 TUSC3 PNLIPRP1 ADAMTS15 TNFRSF11B RBP3 CCL21 SELE C1R CPE SRPX2 PDGFB TBXAS1 KL APOA1 ITIH1 HBEGF KNG1 COL21A1 DEFA3 CCNDBP1 BMP3
TPM3 CA11 GAL RCN2 ST6GAL1 LNPEP XDH RPS27 CETP INS CHIT1 COL11A2 TIMP2 LIF LAMB3 MFAP4 TGM3 SLC35G2 SPOCK2 LYZL4 CLEC3B AOAH SFTPB SCG3 OTOR
HMGCR XCL1 CSH1 CCNB2 ADAMTS8 PDZD2 FGFBP1 PTX3 PDGFRA SPON2 HTRA1 TAFA2 FGL2 CRELD2 CLSTN1 RSPO3 LIPG TRH COL5A1 EDIL3 MPO KERA TGFBR3 COL24A1 COL15A1
TOR2A HRC TNXB WFDC1 MUC19 ENOX2 FLT1 CMA1 DKK1 CHIA APOA5 ANXA2 EGFL7 HPX TFF2 ADAMTS2 CPB1 CCL23 ABO RBP1 MUSTN1 LRG1 C1QB HMGB1 S100B
MAPK7 NRTN ARG1 TAC1 ACTB INSL6 KRT18 CTSD CCDC80 INHBB SOD1 LCN2 FGA C1QA KITLG ADIPOQ FGB MFAP1 SOSTDC1 WNT16 MFNG C6 LGALS3 TGM1 TLL2
STIMATE HLA-A F5 CST7 NRG1 RETN FBLN2 DMKN REG3A ST3GAL3 APOL1 EMILIN2 PRB4 KLK12 RNASE2 PPIC C9 FGF9 LTA MUC2 CXCL11 CCL20 AFM IFNB1 OVCH1
CCK SPAG11B PAPPA COL6A1 CXCL1 HYAL1 FGF6 PLA2G15 UBA52 LPO APOD BMP8B CHRNB3 CFL1 FGF1 RNASE4 NTN3 SAA4 PLCB3 CCL25 IGFBP4 TNFSF12 FGD1 LGALS2 ST8SIA4
PNLIP ADAMDEC1 APOA4 WNT5B DSC3 CHAD MDK ANGPTL3 TLL1 TNFAIP2 TES CCL5 CELA3B DTNA CCL27 IMPG2 IGFALS ALDH6A1 FBN1 DST KRT8 TNFSF13 WNT7B PNOC WFDC8
CXCL9 ITIH2 MMP14 ITGA1 TFF1 LAMB1 LEFTY2 TNFSF13B FGF3 CXCL13 LIPC SSC4D CCL2 OBP2A IFNA4 ADAMTS19 MMP11 CLUL1 OTOS ADGRE3 COL12A1 FBN2 STC1 TRIM69 MCFD2
ART5 COL8A2 CTSK SPINT1 KCNE2 HP LAMA5 CTSO MEPE WNT2B GDNF PENK MAN2B1 ANG COL4A4 IFNA2 ORM2 PLA2G2E ARSA FGF20 CALR SYT8 SPOCK1 LY96 APOL3
TNNT3 LIPF CCN5 LGALS1 PDIA6 DNMBP VASN CERT1 AIMP1 CFHR5 GFER GPC3 VEGFA PPBP COL14A1 CLEC18C HAPLN2 DEFB1 CHRNA2 CCN4 ITIH3 MYL1 AGGF1 DEFB4A A1BG
FDCSP ALPI SEMA6D NODAL DLK1 MATN1 PHB1 GFRA2 INHA WNT7A EFEMP2 DMBT1 CST11 PLAC8 LOX APOC3 MMP16 COL6A3 PLAU LYZ VEGFD RBP4 PLA2G5 FSHB PLXNB1
GCG SEMA3A PF4 MMP2 HAPLN1 KIT GRM1 APP CREG1 PITRM1 CPN2 CTSA TOMM40 GH1 APOC4 LAMA1 GPX5 HMGCL NBL1 FKTN POMC JUND THSD1 EDN3 PRB1
FGFBP2 TECTA PLA2G2F BMP4 CRISP1 ATP5PF LAMC3 DEFB126 IL16 HSPD1 IL6 PDC FGF2 ZP3 SPINK2 PAEP MED8 HTN3 NEB KLK2 CA3 AXL TNFSF10 SCG5 TPM2
CELA2B ZPBP CLU PDGFD MPIG6B LHB SCARF1 LILRA3 CHRNA7 CTSG S1PR3 EMID1 CDC42 IFNA14 ADCYAP1 NGF VWF TNFAIP6 METRN LAMB2 CDC42EP1 GGT3P ANXA13 RETNLB CAMP
FCN2 DNASE1 ADAMTSL3 SPARC CRB2 CFP B2M ANGPTL1 MAN2B2 GM2A IFNA6 CNTN1 CRTAC1 SOD3 KLK3 KRT32 NID1 CD70 ALB GH2 EDN1 MELTF PSAP FAM20C GC
ADGRB1 TF PRG4 PSG11 TTR MIF HLA-G RIMS4 COL9A2 PF4V1 CRTAP FUT1 OPTC TPT1 GZMA NPY EPCAM B4GALT1 IGFBP1 CST3 COL4A3 COL10A1 ENTPD5 FKBP4 ADAMTS3
GGH NPTX2 MIA PDK1 BCHE CNMD CXCL16 MMP26 SCUBE3 INHBA PYGM PRB3 PAG1 CA2 PFN1 GNRH2 EDDM3B THBS3 CES1 ANGPTL6 CSN2 COCH SLCO1B1 TECTB IDH3A
TGM4 TGFB1 DSP CD59 CHI3L2 IL13 FOLR3 IL9R IFT25 ZP2 SULF1 NELL1 CCN1 TWSG1 ADAMTS9 WFDC2 OAS3 GREM2 SERPINA3 NMU APOC2 BST1 C1QTNF3 MYDGF RIMS3
APOL4 QSOX1 SEMA7A GDF3 MMP19 PRSS12 COL9A1 CX3CL1 ELN FUT3 DSC1 PNLIPRP2 ADAMTS12 SEMA3C DEFB118 SPOCK3 CHGA CFI CNTN2 NXPH4 LFNG KLK13 SEMA3E CCL13 RNASE1
GRN CDSN CFB BTD ADAMTS6 TGM2 COL4A6 DNASE1L2 SERPINA7 APOC1 GUCA2A ZP4 FAM20A AMY2A TSHB ZG16 TYMP CXCL8 COL1A2 IL18 ENAM DPT CPZ SERPINA6 MASP2
TSPEAR PCOLCE IDUA KLK10 CPN1 COL25A1 LUM AFP A2M VSTM2A SFRP2 GOLGA4 SVEP1 LTBP2 CCL24 AMY1A CALU TXN MMRN2 NAXE PLAT BMP8A ANGPTL2 LCN9 MEP1B
EFNA1 FCAR SFRP1 CGB3 TNNC2 XYLT1 ADAMTS17 PCCB SLIT3 GREM1 C1S COL27A1 HLA-B CST8 LTBP1 STX7 CXCL10 IL27 IFNA13 MATN3 SLIT2 MMRN1 HGF SERPINE1 ANGPTL4
FBRS CPVL VWA1 LPAL2 RNASE3 NME1 ROCK1 TFPI2 IL6R IFNA21 DKK3 POMZP3 DEFA4 CST1 EXT2 MYH7 SCGB1A1 S100A8 ADAMTS4 AEBP1 LOXL3 IL7 GNPTG CD34 CFH
PAPLN SCUBE1 AMH COL18A1 CXCL3 FCRL2 PLA2G12B THBS4 APLP1 GHR UTP11 CSF2RA DSPP SRGN CP CRP STATH INMT HPR SLC12A2 CRHBP THTPA CRELD1 MTHFR TNFRSF6B
NTN1 ATP5F1A IL17D AMY2B EMILIN1 DEFB127 SECTM1 CLPSL1 SERPINB2

Set: extracellular region
The space external to the outermost structure of a cell. For cells without external protective or external encapsulating structures this refers to space outside of the plasma membrane. This term covers the host cell environment outside an intracellular parasite. (Gene Ontology, GO_0005576)
Link: http://locate.imb.uq.edu.au/searchpages/HumanGO:0005576.shtml
